# tangles

Organism: Homo sapiens
Source: Harmonizome dataset GeneRIF Biological Term Annotations
Set type: biological term
Association: gene-biological term associations from literature-supported statements describing functions of genes
Measurement: association by literature curation

Genes (32):
LEPR, TGM1, APCS, SMAD3, CLU, APP, OGG1, APOE, MAPT, GAPDH, TARDBP, NR4A2, RELN, STUB1, STX8, CDK5R1, NGFR, SNCA, BACE1, C5AR2, RTN4R, PRKN, VSNL1, CDK5, GMFB,
RHOA, LRRK2, TGM2, HPCAL1, PIN1, SQSTM1, UBC
